beta,beta-carotene-9',10'-cleaving oxygenase activity
Bos taurus, Gene Ontology annotations

Catalysis of the reaction: beta-carotene + O2 = 10'-apo-beta-carotenal + beta-ionone.

Identifier: GO:0102076
Parent terms: is a oxidoreductase activity, acting on single donors with incorporation of molecular oxygen, incorporation of two atoms of oxygen
Aspect: molecular function
Evidence codes: IEA electronic annotation

Genes annotated directly (1):
- BCO2 (beta-carotene oxygenase 2): enables, IEA
